WT1 (WT1 transcription factor)
Homo sapiens, LncTarD

Positively regulated targets (1):
- MEG3 (maternally expressed 3): Acute lymphocytic leukemia, transcriptional regulation, tumorigenesis(+); PMID 28400619
